Organism: Rattus norvegicus
Source: Gene Ontology annotations
Aspect: cellular component
Evidence codes: IBA biological aspect of ancestor; IEA electronic annotation; ISO sequence orthology; ISS sequence or structural similarity

Genes annotated directly (4):
- Dppa3 (developmental pluripotency-associated 3): located in, ISS; ISO
- LOC134486429 (developmental pluripotency-associated protein 3): located in, ISS; ISO
- Mettl23 (methyltransferase 23, arginine): located in, ISS; ISO
- Stpg4 (sperm-tail PG-rich repeat containing 4): is active in, IBA | located in, ISO

Genes annotated directly: located in, ISO (6):
Cbx1 Dppa3l2 Dppa3l4 LOC120096627 LOC120096971 Tbp

Genes annotated directly: located in, IEA; ISO (5):
Akap8 Ccna2 Rif1 Slc2a1 Tet3

GO term: female pronucleus
The pronucleus originating from the ovum that is being fertilized.
Identifier: GO:0001939
Parent terms: is a pronucleus
